Organism: Homo sapiens
Source: GenCC gene-disease validity submissions

Genes (1):
- MRAP (melanocortin 2 receptor accessory protein): strong (autosomal recessive, Labcorp Genetics (formerly Invitae)) PMID:15654338 PMID:16868047; definitive (autosomal recessive, G2P) PMID:15654338 PMID:19558534; strong (autosomal recessive, PanelApp Australia) PMID:15654338

Disease: glucocorticoid deficiency 2
Identifier: MONDO:0011826
